# abnormal development of pancreas

Organism: Xenopus laevis
Source: Xenbase phenotype annotations

An abnormal development of the pancreas.

Genes whose perturbation gives this phenotype (1):
- ptf1a.L (pancreas associated transcription factor 1a L homeolog): morpholino injection PMID:16751182

Identifier: XPO:0132328
